# Staphylococcal food poisoning

Organism: Homo sapiens
Source: Enrichr library Rare Diseases AutoRIF ARCHS4 Predictions
Set type: genes associated with a disease
Resource: https://amp.pharm.mssm.edu/geneshot/

Genes (200):
ABCD1, ABTB1, ACSL1, ADAM8, ADGRE2, ADGRE5, ADORA2A, AMPD3, ANXA11, AOAH, AP5B1, APOBR, APOL3, APOL6, AQP9, ARAP1, ARHGAP27, ARHGAP30, ARHGAP4, ARHGAP45, ARPC1B, ARRB2, ARSA, BCL3, C5AR1,
CASP4, CASP5, CCR1, CCR5, CD4, CD53, CD68, CEBPB, CFP, CHST15, CORO1A, CSF2RB, CSK, CTDSP1, CTSS, CTSZ, CYBA, CYTH1, CYTH4, DHX58, EFHD2, EHBP1L1, EHD1, ELF4, ELL,
FCGRT, FGR, FMNL1, FPR1, FURIN, GAA, GAK, GBP2, GMIP, GNAI2, GPSM3, GRAMD1A, GRK2, GRN, HCK, HCLS1, HELZ2, HLA-A, HLA-B, HLA-C, HLA-E, ICAM1, IFI35, IFNGR2, IKBKG,
IL10RA, IL17RA, IL4R, IL6R, IRF1, IRF5, IRF7, IRF9, ISG20, ITGAX, KCNQ1, LAPTM5, LCP1, LCP2, LGALS9, LILRA6, LILRB2, LILRB3, LILRB4, LITAF, LRP10, LRRC25, LSP1, LYN, MAN2B1,
MAP2K3, MAPKAPK2, MGAT1, MOB3C, MPEG1, MVP, MX2, MYD88, MYO1F, MYO1G, MYO9B, NADK, NCF1, NCF1B, NCF1C, NCF2, NCF4, NFAM1, NFKB1, NFKB2, NINJ1, NLRC5, NOD2, NUCB1, OGFR,
OSCAR, PARP10, PARP12, PIK3AP1, PIK3R5, PILRA, PIM3, PLAUR, PLCB2, PLEKHO1, PLEKHO2, PML, PPM1M, PPP1R18, PRKCD, PTAFR, PTPN6, RASSF5, RELB, RHOG, RIN3, RNF149, RNF19B, RPS6KA1, SBNO2,
SECTM1, SELPLG, SH3BP1, SHFL, SHKBP1, SIGLEC1, SIGLEC9, SIPA1, SIRPA, SLAMF7, SLC15A3, SLC43A2, SMAP2, SPI1, SQOR, STAT6, STK40, STX11, STXBP2, SUN2, TAP1, TBC1D2B, TCIRG1, TEP1, TFEB,
TGFB1, THEMIS2, TICAM1, TLR2, TLR8, TMBIM1, TMEM127, TNFAIP2, TNFRSF14, TNFRSF1A, TNFRSF1B, TNIP1, TOM1, TRAF1, TRAPPC14, TRIM25, TYK2, TYMP, UNC93B1, VASP, VSIR, WAS, WIPF1, ZC3H12A, ZDHHC18
